GO term: 1-alkyl-2-acetylglycerophosphocholine esterase complex
Species: Macaca mulatta
Database: Gene Ontology annotations
Description: An enzyme complex composed of two catalytic alpha subunits, which form a catalytic dimer, and a non-catalytic, regulatory beta subunit; the catalytic dimer may be an alpha1/alpha1 or alpha2/alpha2 homodimer, or an alpha1/alpha2 heterodimer. Modulates the action of platelet-activating factor (PAF).
Identifier: GO:0008247
Synonyms: 2-acetyl-1-alkylglycerophosphocholine esterase complex; platelet-activating factor acetylhydrolase complex
Parent terms: is a catalytic complex
Aspect: cellular component
Evidence codes: IBA biological aspect of ancestor

Genes annotated directly (3):
- F6TCP3: part of, IBA
- PAFAH1B2 (platelet activating factor acetylhydrolase 1b catalytic subunit 2): part of, IBA
- PAFAH1B3 (platelet activating factor acetylhydrolase 1b catalytic subunit 3): part of, IBA
